Transcription factor: MYSM1 (Myb like, SWIRM and MPN domains 1)
Species: Homo sapiens
Database: ChEA3 tissue library, cervix
Content: genes co-expressed with the factor in samples of this tissue

Co-expressed genes (300):
TEX15, ZRANB2, TRMT13, KITLG, SRSF11, ATP5F1AP10, PKN2, PTAR1, PLK2, DCAF4L2, AC006130.4, TLCD4-RWDD3, SAGE1, ZNF831, FUBP1, CCDC54, HNRNPDL, ZZZ3, PNISR, DENND11, ZC3H11A, ZNF680, RBM26, NUFIP2, EFCAB7,
RP13-492C18.2, IGHVIII-44, RP11-266L9.3, PRKD3, PAXBP1, LUC7L3, VCPIP1, NKTR, ADAT2, CTAGE15, LPGAT1, ZGRF1, MTF2, PURA, FRG1GP, RP11-474D14.2, FBXO9, DMXL1, MTERF2, ZNF326, MAGOH2P, FBXO43, ELK4, PRKAA2, ABCD3,
NR2C1, FHIP2A, USP45, YOD1, SLC5A3, FRG1FP, MAT2A, ZNF266, USP33, ZMAT3, ZDHHC23, ARGLU1, NANOGP6, PANK3, PRP4K, CFHR4, MALT1, RP11-30H9.1, TUBE1, RAVER2, ATL2, ROCK2, SUCLA2P3, ZNF749, RBAK,
MTX3, GOLGA4, RP11-777F6.3, SYDE2, TIA1, ARHGAP21, RP11-536L3.4, SHOX2, RLIM, ZBTB33, ALG9, HOXD10, CAPRIN2, RIMBP3C, ZNF207, FASTKD1, ZXDB, RP11-562I5.1, ACAD11, THOC1, FAR1, SRGAP2C, TCERG1, KHDC4, PRPF39,
POLG2, RANBP6, PHIP, CRYGS, SLC16A6P1, LRRC58, EXOC8, SKIC3, VPS54, GGTA2P, PDZD8, ZNF451, YTHDC2, PTPRM, POTEF, PNN, RANBP3L, SNAP25, TM2D1, TTC21B, ZMYM2, GFOD1, RBMXL1, JRKL, TASOR,
ZNF121, RNPC3, CLHC1, SAGE4P, PTCD3, DIO2, RBM12B, CKMT1A, LUC7L2, CRKL, PDE7A, SLC35A3, AP000866.1, LRP6, MFSD8, AGL, ZNF678, MKLN1, KLHL31, PTPN4, ZNF700, KLHL9, MTRF1, DYRK2, ZFC3H1,
SAMD8, SEC61A2, RHEBP1, CRY1, CTAGE3P, MAGEB2, SMIM13, SENP6, FBXO22, HNRNPH1, RPL31P50, U2SURP, RPS27P25, ZFP62, BIVM, AMD1, FAM185BP, XPO4, RP3-408N23.4, AC013267.1, CBR4, PAIP1P1, PDE4D, MTAPP2, CEP290,
CACUL1, RHEBP2, CCNYL2, ANAPC4, NAPB, IGHVIII-38-1, PAICSP5, MCF2, RABGGTB, SMAD5, SLC25A27, TEX56P, PURB, SASS6, CTC-360J11.4, WDR43, RP11-568G11.4, RP11-192M23.1, RP11-631M21.7, EEF1AKMT2, GLMN, GAGE13, FEM1B, ZNF37A, ASB14,
MPHOSPH9, PPP4R3B, ELOCP19, RP11-304F15.5, MSANTD4, ZFAND1, SERTAD4, FAM76B, CKMT1B, BRWD1, UBN2, RP11-673D15.9, METTL4, APC, ZNF449, SH3GL2, GCNT1P1, TRAF5, SSX2IP, CDCA7, ZNF12, IGIP, TTC14, SOCS6, RNF217,
TPR, RP11-384B12.3, SEC22C, LTN1, DGKE, ZNF589, ANKRD26, SRSF1, TPD52L1, POLI, PRPF38B, C20orf202, RP3-405J10.5, RP11-78F17.3, MSL2, DDX17, BRAF, ZXDA, TLCD4, SLC37A3, RP11-562I5.2, NFE2L3P1, RP11-157L3.11, RP4-714D9.4, RO60,
KLHL11, SPAST, ZBTB26, TMEM170B, BCL2, STOX2, SLC30A6, NEPNP, TASOR2, HNRNPA1P16, RP5-966M1.5, ZNF594, CMTM4, RP11-241F15.1, OR1F12P, FAM199X, OR4F2P, RPL23AP6, RP11-110I1.5, SPDYA, CDYL2, PREPL, AC107982.4, BCKDHB, SACM1L,
CCAR1, CDC7, PFKFB2, MYBL1, PRPF40A, AC008155.2, MAP4K3, NTAN1P2, CENPF, LANCL1, CTAGE4, RP11-480G7.2, NEU3, METTL8P1, SLF1, RBM25, VN1R83P, CPSF6, SLC4A7, UHMK1, PTPDC1, PRELID3B, RAB6C, PRKAB2, RBM6
